Ptges3
Mus musculus, miEAA, NPInter mature

microRNAs (4):
- mmu-miR-1930-5p
- mmu-miR-1934-5p
- mmu-miR-1b-5p
- mmu-miR-693-3p
